TG(24:0/22:6(4Z,7Z,10Z,13Z,16Z,19Z)/20:4(8Z,11Z,14Z,17Z))
Homo sapiens, Harmonizome dataset HMDB Metabolites of Enzymes

Link: http://www.hmdb.ca/metabolites/HMDB47696
Set type: metabolite
Association: protein-metabolite associations by manual literature curation
Measurement: association by literature curation

Genes (34):
LIPE, LIPA, MTTP, LIPG, MOGAT1, LPL, CETP, MGLL, PNLIP, CPT1B, APOE, DGAT2, CD36, PLB1, PNPLA4, APOB, LIPF, APOA5, CEL, APOA1, CES1, MOGAT2, CPT2, APOA4, DGAT1,
MOGAT3, APOC3, PNLIPRP2, LIPC, CPT1A, PNPLA3, P4HB, SLC27A1, PNLIPRP1
